# PK 11195 CTD 00001773

Organism: Homo sapiens
Source: Enrichr library DSigDB
Set type: genes related to a drug: targets, kinase assay hits, perturbation signatures and literature links
Resource: http://tanlab.ucdenver.edu/DSigDB/DSigDBv1.0/

Genes (17):
NR3C1 CYP2B6 NCOR1 TSPO NCOA1 BCL2L1 BAX RXRA NR1I2 CYP3A4 CASP3 AR PTGER2 BCL2 IL24 NR1I3 PRKN
